Organism: Gallus gallus
Source: Gene Ontology annotations
Aspect: biological process
Evidence codes: IBA biological aspect of ancestor; IEA electronic annotation; ISS sequence or structural similarity

Genes annotated directly (2):
- DIEXF (digestive organ expansion factor homolog (zebrafish)): involved in, IEA; ISS
- NOL8 (nucleolar protein 8): involved in, IBA; IEA

Genes annotated directly: involved in, IEA (9):
RRP7A, RRS1, PINX1, NOP14, RAN, RPF2, NOC4L, GLTSCR2, HEATR1

GO term: protein localization to nucleolus
A process in which a protein is transported to, or maintained in, a location within a nucleolus.
Identifier: GO:1902570
Synonyms: protein localisation in nucleolus; protein localisation to nucleolus; protein localization in nucleolus
Parent terms: is a protein localization to nucleus
